Panel: Dystonia and Chorea
Species: Homo sapiens
Database: PanelApp Australia gene panels (green: diagnostic grade; amber: borderline; red: low evidence)
Description: This panel contains genes that cause various types of dystonia and chorea. Including the following: - Movement disorders where chorea is a prominent feature - Isolated dystonia is classified as dystonia as the only motor feature except for possible tremor - Combined dystonia is classified as dystonia with another movement disorder - Complex dystonia, where dystonia and overlapping hyperkinetic movement disorders (e.g. chorea, myoclonus) co-occur with other neurologic or systemic manifestations, including developmental disability. Dystonia is not necessarily the most prominent disease manifestation and may even be an inconsistent feature.
Parent terms: is a Neurology and neurodevelopmental disorders

Genes on the panel (204):
- ACBD6: green, (biallelic; Neurodevelopmental disorder with progressive movement abnormalities, MIM# 620785) PMID:37951597
- ACTB: green, (monoallelic; Baraitser-Winter syndrome 1, 243310; Dystonia, juvenile-onset, 607371) PMID:29788902 PMID:28487785
- ADAR: green, (biallelic; dystonia; Aicardi-Goutieres syndrome 6, 615010)
- ADCY5: green, (both monoallelic and biallelic; Dyskinesia, familial, with facial myokymia, MIM# 606703; MONDO:0011707) PMID:22782511 PMID:24700542
- AFG2B: green, (biallelic; Neurodevelopmental disorder with hearing loss and spasticity, MIM# 619616) PMID:34626583
- AFG3L2: amber, (both monoallelic and biallelic; Spastic ataxia 5, autosomal recessive MIM#614487; Early-onset dystonia) PMID:22964162 PMID:16541453
- ALK: amber, (monoallelic; Spastic-dystonic diplegia)
- ANO3: green, (monoallelic; Dystonia 24, 615034; familial form of cranio-cervical dystonia) PMID:33388357
- AOPEP: green, (biallelic; Dystonia 31, MIM#	619565) PMID:34596301
- APTX: green, (biallelic; Ataxia-oculomotor apraxia type 1; Dystonia) PMID:15876520
- ARFGEF3: amber, (monoallelic; Dystonia, MONDO:0044807, ARFGEF3-related)
- ARSA: green, (biallelic; Metachromatic leukodystrophy, MIM#250100)
- ARX: green, (x-linked; Partington syndrome, MIM# 309510; Dystonia) PMID:11889467 PMID:15200506
- ATM: green, (biallelic; Ataxia telangiectasia; Dystonia)
- ATP13A2: green, (biallelic; Kufor-Rakeb syndrome MIM#606693) PMID:21094623 PMID:20853184
- ATP1A3: green, (monoallelic; ATP1A3-associated neurological disorder, MONDO:0700002) PMID:15260953 PMID:17282997
- ATP2B2: green, (monoallelic; Neurodevelopmental Disorder, MONDO:0700092, ATP2B2-related)
- ATP5F1A: green, (monoallelic; Mitochondrial complex V (ATP synthase) deficiency, nuclear type 4A (MIM#620358), AD) PMID:34483339 PMID:34954817
- ATP5F1B: amber, (monoallelic; Dystonia 38, susceptibility to, MIM# 621502) PMID:36860166 PMID:40276935
- ATP5MC3: green, (monoallelic; Dystonia, early-onset, and/or spastic paraplegia, MIM#	619681) PMID:34636445 PMID:34954817
- ATP7B: green, (biallelic; Wilson disease, MIM# 277900; Dystonia) PMID:32662046
- AUH: green, (biallelic; 3-Methylglutaconic aciduria type 1; Dystonia)
- BCAP31: green, (x-linked; Deafness, dystonia and cerebellar hypomyelination, MIM#300475) PMID:24011989 PMID:28332767
- C19orf12: green, (both monoallelic and biallelic; neurodegeneration with brain iron accumulation 4 MONDO:0013674) PMID:21981780 PMID:22508347
- CACNA1A: green, (monoallelic; Episodic ataxia, type 2 MIM#108500; Spinocerebellar ataxia 6 MIM#183086) PMID:25468264 PMID:23441182
- CACNA1B: red, (monoallelic; Myoclonus-dystonia syndrome MONDO:0000903) PMID:25296916 PMID:26157024
- CACNA1G: green, (monoallelic; Spinocerebellar ataxia 42, early-onset, severe, with neurodevelopmental deficits, MIM#	618087) PMID:29878067
- CAMK4: green, (monoallelic; Neurodevelopmental disorder, MONDO:0700092, CAMK4-related) PMID:30262571 PMID:33098801
- CHD8: amber, (monoallelic; Neurodevelopmental disorder, CHD8-related, MIM#615032; Dystonia) PMID:34415117
- CHMP2B: red, (monoallelic; familial frontotemporal lobar degeneration (ALS17); Frontotemporal dementia and/or amyotrophic lateral sclerosis 1) PMID:20301378
- CIZ1: amber, (monoallelic; Dystonia 23, 614860) PMID:27163549 PMID:29154038
- CLN3: green, (biallelic; Ceroid lipofuscinosis, neuronal, 3	204200) PMID:19353721
- COA7: green, (biallelic; spinocerebellar ataxia, autosomal recessive, with axonal neuropathy 3, MONDO:0020770) PMID:37750949 PMID:37264311
- COASY: green, (biallelic; neurodegeneration with brain iron accumulation 6, MONDO:0014290; Neurodegeneration with brain iron accumulation 6 615643) PMID:23447832 PMID:24360804
- COL6A3: amber, (biallelic; Dystonia 27, MIM#616411) PMID:26004199 PMID:32037012
- COQ8A: green, (biallelic; Coenzyme Q10 deficiency, primary, 4, MIM#	612016) PMID:32337771
- CP: green, (biallelic; Aceruloplasminaemia, MIM#604290)
- CYP27A1: green, (biallelic; Cerebrotendinous xanthomatosis, MIM# 213700; Cholestanol storage disease) PMID:19373932 PMID:21531161
- DCAF17: green, (biallelic; Woodhouse-Sakati syndrome MONDO:0009419; Dystonia) PMID:18175354 PMID:36185913
- DCTN1 (dynactin subunit 1): red, (monoallelic; Perry syndrome MIM#168605) PMID:24343258
- DDC: green, (biallelic; Aromatic L-amino acid decarboxylase deficiency, 608643; Dystonia) PMID:20505134
- DLAT (dihydrolipoamide S-acetyltransferase): green, (biallelic; Pyruvate dehydrogenase E2 deficiency 245348; Dystonia) PMID:39007626 PMID:20022530
- DNAJC12: green, (biallelic; Hyperphenylalaninemia, mild, non-BH4-deficient, 617384)
- DRD1: green, (biallelic; Neurodevelopmental disorder, MONDO:0700092, DRD1-related) PMID:41966088 PMID:37048120
- DRD2: green, (monoallelic; Combined dystonia, MONDO:0020065, DRD2-related; dystonia) PMID:33200438
- EARS2: red, (biallelic; Combined oxidative phosphorylation deficiency 12 MIM#614924) PMID:22492562
- ECHS1: green, (biallelic; Mitochondrial short-chain enoyl-CoA hydratase 1 deficiency, MIM#	616277) PMID:32677093 PMID:32858208
- EIF2AK2: green, (monoallelic; Intellectual disability; white matter abnormalities) PMID:33236446 PMID:33866603
- EIF4A2: green, (monoallelic; Neurodevelopmental disorder with hypotonia and speech delay, with or without seizures, MIM# 620455) PMID:37485550
- EPG5: green, (biallelic; Neurodevelopmental disorder with parkinsonism or other movement abnormalities, MIM# 621506) PMID:41053928 PMID:36410285
- FA2H: green, (biallelic; Dystonia; Spastic paraplegia 35, autosomal recessive 612319) PMID:19068277 PMID:20104589
- FBXL4: amber, (biallelic; Mitochondrial DNA depletion syndrome 13 (encephalomyopathic type) MIM#615471)
- FBXO28: green, (monoallelic; Developmental and epileptic encephalopathy 100, MIM# 619777) PMID:33280099
- FBXO31: green, (monoallelic; cerebral palsy, MONDO:0006497) PMID:41858232 PMID:33675180
- FBXO7: green, (biallelic; parkinsonian-pyramidal syndrome, MONDO:0009830) PMID:40740144 PMID:36233161
- FITM2: green, (biallelic; Siddiqi syndrome MIM#618635; dystonia) PMID:28067622 PMID:30214770
- FOXG1: green, (monoallelic; Rett syndrome, congenital variant; Dystonia) PMID:27029630
- FTL: green, (monoallelic; Neurodegeneration with brain iron accumulation 3, MIM# 606159) PMID:11438811 PMID:15099026
- FUCA1: green, (biallelic; Fucosidosis, MIM#230000) PMID:31064022
- GABRB2: green, (monoallelic; epileptic encephalopathy, infantile or early childhood, 2 MONDO:0020631) PMID:38996765
- GABRB3: green, (monoallelic; Developmental and epileptic encephalopathy 43 MIM#617113) PMID:37647766
- GALT: green, (biallelic; Galactosemia,	MIM#230400) PMID:30718057
- GAMT: green, (biallelic; Cerebral creatine deficiency syndrome 2 MIM#612736) PMID:19027335 PMID:33996490
- GBA1: green, (biallelic; Gaucher disease, type III, MIM#	231000) PMID:27789132
- GCDH: green, (biallelic; glutaryl-CoA dehydrogenase deficiency MONDO:0009281) PMID:32777384 PMID:21912879
- GCH1: green, (both monoallelic and biallelic (but biallelic mutations cause a more severe disease form); Dystonia, DOPA-responsive, with or without hyperphenylalaninemia, MIM# 128230) PMID:7874165 PMID:11113234
- GJC2: green, (biallelic; Leukodystrophy, hypomyelinating, 2, MIM#	608804) PMID:15192806 PMID:18094336
- GLB1: green, (biallelic; GM1 gangliosidosis type 3 MONDO:0009262) PMID:24156116 PMID:35937492
- GM2A: green, (biallelic; GM2-gangliosidosis, AB variant, MIM#272750)
- GNAL: green, (monoallelic; Dystonia 25, MIM# 615073; MONDO:0014033) PMID:23222958 PMID:33175450
- GNAO1: green, (monoallelic; Neurodevelopmental disorder with involuntary movements, 617493) PMID:28747448 PMID:30682224
- GNB1: green, (monoallelic; Mental retardation, autosomal dominant 42, MIM# 616973; Myoclonus dystonia) PMID:30194818 PMID:27108799
- GPR88: red, (biallelic; chorea, childhood-onset, with psychomotor retardation MONDO:0014839) PMID:27123486
- GRIN1: green, (both monoallelic and biallelic; Neurodevelopmental disorder with or without hyperkinetic movements and seizures, autosomal dominant, MIM# 614254; Neurodevelopmental disorder with or without hy) PMID:29365063 PMID:27164704
- GRN: green, (monoallelic; Frontotemporal lobar degeneration with ubiquitin-positive inclusions,	MIM#607485)
- GSX2: green, (biallelic; Diencephalic-mesencephalic junction dysplasia syndrome 2	618646; Intellectual disability) PMID:31412107 PMID:39119454
- GTPBP2: green, (biallelic; Jaberi-Elahi syndrome, MIM#617988) PMID:26675814 PMID:29449720
- HACE1: amber, (biallelic; Spastic paraplegia and psychomotor retardation with or without seizures MIM#616756) PMID:26424145 PMID:26437029
- HIBCH: green, (biallelic; 3-hydroxyisobutryl-CoA hydrolase deficiency, MIM#	250620) PMID:26026795 PMID:25251209
- HPCA (hippocalcin): green, (biallelic; Dystonia 2, torsion, autosomal recessive, 224500; MONDO:0009141) PMID:25799108 PMID:30991467
- HPRT1: green, (x-linked; Lesch-Nyhan syndrome; Dystonia) PMID:20301328
- HTRA2 (HtrA serine peptidase 2): green, (biallelic; 3-methylglutaconic aciduria type 8 MONDO:0044723) PMID:27208207 PMID:27696117
- IMPDH2: green, (monoallelic; Neurodevelopmental disorder with dystonia)
- IRF2BPL: green, (monoallelic; Neurodevelopmental disorder with regression, abnormal movements, loss of speech, and seizures 618088) PMID:30166628
- KCNMA1: green, (monoallelic; Paroxysmal nonkinesigenic dyskinesia, 3, with or without generalized epilepsy MIM#609446) PMID:26195193 PMID:15937479
- KCNN2: green, (monoallelic; Dystonia 34, myoclonic, MIM#619724; Neurodevelopmental disorder with or without variable movement or behavioural abnormalities, MIM#619725) PMID:32212350 PMID:33242881
- KCNQ2: amber, (monoallelic; Epileptic encephalopathy, early infantile, 7 MIM#613720) PMID:12742592 PMID:32585800
- KCTD17: green, (monoallelic; Dystonia 26, myoclonic MIM#616398) PMID:25983243 PMID:30642807
- KGD4: amber, (biallelic; Leigh syndrome - MONDO:0009723, MRPS36/KGD4-related) PMID:38685873
- KIF1A: green, (monoallelic; Dystonia; spastic paraplegia) PMID:32096284 PMID:32935419
- KIF1C: amber, (biallelic; Spastic ataxia 2, autosomal recessive, MIM#	611302) PMID:31413903
- KLC1 (kinesin light chain 1): green, (monoallelic; KLC1-related neurodevelopmental disorder, MONDO:0700092) PMID:42372486
- KMT2B: green, (monoallelic; early-onset dystonia; Dystonia 28, childhood-onset 617284) PMID:27839873 PMID:27992417
- L2HGDH: green, (biallelic; L-2-hydroxyglutaric aciduria MIM#236792) PMID:24753671 PMID:18780161
- MAPT: amber, (biallelic; Dementia, frontotemporal, with or without parkinsonism MIM#600274) PMID:17319286 PMID:15883319
- MARS2: green, (biallelic; Spastic ataxia 3, autosomal recessive MIM#611390) PMID:16672289 PMID:22448145
- MAT1A: red, (biallelic; Methionine adenosyltransferase deficiency, autosomal recessive MIM#250850) PMID:8770875
- MECR: green, (biallelic; Dystonia, childhood-onset, with optic atrophy and basal ganglia abnormalities, MIM# 617282; MONDO:0015003) PMID:27817865 PMID:33401012
- MED27: green, (biallelic; Intellectual disability; cerebellar hypoplasia) PMID:33443317
- MICU1: green, (biallelic; Myopathy with extrapyramidal signs, MIM# 615673) PMID:24336167 PMID:29721912
- MMADHC: red, (biallelic; Homocystinuria, cblD type, variant 1 MIM#277410) PMID:15292234 PMID:18385497
- MOGS: red, (biallelic; Congenital disorder of glycosylation, type IIb, MIM# 606056) PMID:33058492
- MPV17: red, (biallelic; Mitochondrial DNA depletion syndrome 6 (hepatocerebral type) MIM#256810) PMID:29282788
- MT-ND3 (mitochondrially encoded NADH dehydrogenase 3): green, (mitochondrial; Mitochondrial disease (MONDO:0044970), MT-ND3-related) PMID:1928099 PMID:14705112
- MT-TC: amber, (mitochondrial; Mitochondrial disease (MONDO:0044970), MT-TC-related) PMID:8829635 PMID:9185178
- MT-TV: green, (mitochondrial; Mitochondrial disease (MONDO:0044970), MT-TV-related) PMID:9450773 PMID:12056939
- MT-TW: green, (mitochondrial; Mitochondrial disease (MONDO:0044970), MT-TW-related) PMID:7695240 PMID:9266739
- NAA15: green, (monoallelic; Intellectual developmental disorder, autosomal dominant 50, with behavioral abnormalities - MIM#617787) PMID:38380600 PMID:36221186
- NACC1: green, (monoallelic; chorea; dystonia) PMID:38698576
- NIT1: green, (biallelic; Brain small vessel disease 4, MIM# 621313) PMID:38430071
- NKX2-1: green, (monoallelic; Chorea, hereditary benign MIM#118700; Choreoathetosis, hypothyroidism, and neonatal respiratory distress MIM#610978) PMID:24714694 PMID:30186310
- NKX6-2 (NK6 homeobox 2): green, (biallelic; Spastic ataxia 8, autosomal recessive, with hypomyelinating leukodystrophy MIM#617560) PMID:30285346 PMID:28575651
- NPC1: green, (biallelic; Niemann-Pick disease, type C1 MONDO:0009757) PMID:12555942 PMID:20301473
- NPC2: green, (biallelic; Niemann-Pick disease, type C2 MONDO:0011873; Dystonia) PMID:34993563 PMID:17470133
- NR4A2: green, (monoallelic; Intellectual developmental disorder with language impairment and early-onset DOPA-responsive dystonia-parkinsonism, MIM# 619911) PMID:31922365
- NUP54: amber, (biallelic; Dystonia 37, early-onset, with striatal lesions, MIM# 620427; Early onset dystonia) PMID:36333996
- OPA3 (outer mitochondrial membrane lipid metabolism regulator OPA3): green, (biallelic; 3-methylglutaconic aciduria, type III, MIM# 258501; developmental delay, hypotonia) PMID:20301646 PMID:7510656
- PAH: green, (biallelic; Phenylketonuria MIM#261600)
- PANK2: green, (biallelic; pantothenate kinase-associated neurodegeneration MONDO:0009319; Dystonia) PMID:15911822
- PARK7: green, (biallelic; Parkinson disease 7, autosomal recessive early-onset	MIM#606324) PMID:29644727
- PCCA: green, (biallelic; Propionicacidemia, MIM#	606054) PMID:30879957
- PCCB: green, (biallelic; Propionicacidemia, MIM#	606054) PMID:30879957
- PCDHGB1: green, (monoallelic; Inherited dystonia, MONDO:0044807, PCDHGB1-related) PMID:42482420 PMID:35229923
- PDE10A: green, (biallelic; Early onset chorea without epilepsy; infantile onset limb and orofacial dyskinesia (OMIM 616921))
- PDE1B: green, (biallelic; Complex neurodevelopmental disorder with motor features, MONDO:0100516, PDE1B-related) PMID:40492975
- PDGFB: green, (monoallelic; Basal ganglia calcification, idiopathic, 5 615483)
- PDGFRB: red, (monoallelic; Basal ganglia calcification, idiopathic, 4, MIM# 615007) PMID:24518837
- PDHA1: green, (x-linked; Pyruvate dehydrogenase E1-alpha deficiency MIM#312170) PMID:20002125
- PDHX: green, (biallelic; Lacticacidemia due to PDX1 deficiency	MIM#245349) PMID:20002125 PMID:16566017
- PINK1 (PTEN induced kinase 1): green, (biallelic; Parkinson disease 6, early onset; Dystonia)
- PLA2G6: green, (biallelic; Parkinson disease 14, autosomal recessive 612953; PLA2G6-associated neurodegeneration)
- PLP1: red, (x-linked; Pelizaeus-Merzbacher disease MIM#312080) PMID:30046645 PMID:19396823
- PNKD: green, (monoallelic; Paroxysmal nonkinesigenic dyskinesia 1, MIM# 118800; MONDO:0007326) PMID:15262732 PMID:15496428
- PNKP: green, (biallelic; Ataxia-oculomotor apraxia 4, MIM#	616267) PMID:28552035 PMID:25728773
- PNPLA8 (patatin like domain 8, phospholipase A2): green, (biallelic; Complex neurodevelopmental disorder, MONDO:0100038, PNPLA8-related)
- PODXL: red, (biallelic; juvenile-onset Parkinson disease) PMID:26864383
- POLR3A: green, (biallelic; POLR3A-related disorder MONDO:0700276) PMID:32600288 PMID:32373668
- PRKN: green, (biallelic; juvenile parkinsonism/dystonia; Parkinson disease, juvenile, type 2)
- PRKRA: green, (biallelic; Dystonia 16, MIM# 612067; MONDO:0012789) PMID:18243799 PMID:25142429
- PRMT1 (protein arginine methyltransferase 1): green, (monoallelic; Neurodevelopmental disorder, MONDO:0700092, PRMT1-related) PMID:39937650
- PRNP: green, (monoallelic; Huntington disease-like 1 MONDO:0011299) PMID:30713928 PMID:27400454
- PRRT2: green, (monoallelic; Episodic kinesigenic dyskinesia 1, MIM# 128200; MONDO:0007494) PMID:22101681 PMID:22120146
- PSEN1: green, (monoallelic; Frontotemporal dementia, MIM# 600274; Dystonia) PMID:28664294 PMID:12810495
- PTS: green, (biallelic; Hyperphenylalaninemia, BH4-deficient, A, 261640; 6-Pyruvoyltetrahydropterin Synthase Deficiency)
- QDPR: green, (biallelic; Hyperphenylalaninemia, BH4-deficient, C, 261630; Dihydropteridine reductase deficiency)
- RELN: red, (monoallelic; Myoclonus-dystonia syndrome MONDO:0000903) PMID:32334381 PMID:25648840
- RHOBTB2: green, (monoallelic; Epileptic encephalopathy, early infantile, 64, MIM#	618004; Dystonia, hypertonia, movement disorder)
- RNASEH2A: red, (biallelic; Aicardi-Goutieres syndrome 4 MIM#610333) PMID:20131292
- RNASEH2B: green, (biallelic; Aicardi-Goutieres syndrome 2 MIM#610181) PMID:20131292 PMID:26860721
- RNASEH2C: green, (biallelic; Aicardi-Goutieres syndrome 3 MIM#610329) PMID:20131292 PMID:23322642
- RNU7-1: green, (biallelic; Aicardi-Goutieres syndrome 9, MIM# 619487) PMID:33230297
- SAMHD1: amber, (biallelic; Aicardi-Goutieres syndrome 5 MIM#612952) PMID:20131292
- SERAC1: green, (biallelic; 3-MEthylGlutaconic aciduria, Dystonia-Deafness, Hepatopathy, Encephalopathy, Leigh-like syndrome; 3-methylglutaconic aciduria with deafness, encephalopathy, and)
- SETX: green, (biallelic; Spinocerebellar ataxia, autosomal recessive, with axonal neuropathy 2, MIM#	606002) PMID:19696032
- SGCE: green, (monoallelic; Dystonia-11, myoclonic, MIM# 159900; MONDO:0008044) PMID:11528394 PMID:12821748
- SHQ1 (SHQ1, H/ACA ribonucleoprotein assembly factor): green, (biallelic; Dystonia 35, childhood-onset , MIM# 619921; Neurodevelopmental disorder with dystonia and seizures, MIM# 619922) PMID:34542157 PMID:29178645
- SLC16A2: green, (x-linked; Allan-Herndon-Dudley syndrome, MIM# 300523) PMID:15980113 PMID:31410843
- SLC18A2: green, (biallelic; Parkinsonism-dystonia, infantile, 2, MIM#	618049) PMID:23363473 PMID:31240161
- SLC19A3: green, (biallelic; Thiamine metabolism dysfunction syndrome 2 (biotin- or thiamine-responsive encephalopathy type 2) 607483; Dystonia)
- SLC20A2: green, (monoallelic; Basal ganglia calcification, idiopathic, 1 213600; Dystonia) PMID:22327515 PMID:23334463
- SLC2A1: green, (monoallelic; Dystonia 9, MIM# 601042; MONDO:0010983)
- SLC30A10: green, (biallelic; Dystonia/Parkinsonism, Hypermanganesemia, Polycythemia, and Chronic Liver Disease; Hypermanganesemia with dystonia, polycythemia, and cirrhosis, 613280)
- SLC30A9: green, (biallelic; Birk-Landau-Perez syndrome	(MIM#617595)) PMID:37041080
- SLC39A14: green, (biallelic; Hypermanganesemia with dystonia 2 617013)
- SLC6A3: green, (biallelic; Dopamine transporter deficiency; Parkinsonism-dystonia, infantile, 613135)
- SNORD118: green, (biallelic; Leukoencephalopathy, brain calcifications, and cysts MIM#614561) PMID:27571260
- SPR: green, (both monoallelic and biallelic; Dystonia, dopa-responsive, due to sepiapterin reductase deficiency, MIM# 612716; MONDO:0012994) PMID:11443547 PMID:18502672
- SQSTM1: green, (biallelic; Neurodegeneration with ataxia, dystonia, and gaze palsy, childhood-onset, MIM# 617145)
- SRRM4 (serine/arginine repetitive matrix 4): green, (monoallelic; Neurodevelopmental disorder, MONDO:0700092, SRRM4-related) PMID:41958152
- SUCLA2: green, (biallelic; Mitochondrial DNA depletion syndrome 5 (encephalomyopathic with or without methylmalonic aciduria); Dystonia)
- SUOX: green, (biallelic; Sulfite oxidase deficiency MIM#272300) PMID:9600976 PMID:28933809
- SURF1: green, (biallelic; Leigh syndrome, due to COX IV deficiency, MIM#	256000) PMID:19780766
- SYNJ1: green, (biallelic; juvenile Parkinsonism; Parkinson disease 20, early-onset)
- SYT1: green, (monoallelic; Baker-Gordon syndrome MIM#618218) PMID:30107533
- TH (tyrosine hydroxylase): green, (biallelic; Segawa syndrome, recessive, MIM# 605407; MONDO:0011551)
- THAP1: green, (both monoallelic and biallelic (but biallelic mutations cause a more severe disease form); Dystonia 6, torsion, 602629; Dystonia) PMID:21793105 PMID:22377579
- TIMM8A: green, (x-linked; Deafness-Dystonia-Optic Neuronopathy Syndrome; Mohr-Tranebjaerg syndrome, MIM# 304700) PMID:11803487 PMID:11405816
- TNPO2: green, (monoallelic; Intellectual developmental disorder with hypotonia, impaired speech, and dysmorphic facies, MIM#	619556) PMID:34314705
- TOR1A: green, (monoallelic; Autosomal dominant or sporadic dystonia (DYT1); Early-Onset Primary Dystonia) PMID:9288096 PMID:19955557
- TOR1AIP1: red, (biallelic; Dystonia, cerebellar atrophy, and cardiomyopathy) PMID:25425325
- TPK1: green, (biallelic; Thiamine metabolism dysfunction syndrome 5 (episodic encephalopathy type); Dystonia)
- TREX1: green, (both monoallelic and biallelic; Aicardi-Goutieres syndrome 1, dominant and recessive MIM#225750) PMID:20131292
- TRPM3: green, (monoallelic; Neurodevelopmental disorder with hypotonia, dysmorphic facies, and skeletal anomalies, with or without seizures, MIM# 620224) PMID:31278393 PMID:35146895
- TSPOAP1: green, (biallelic; Dystonia 22, MIM# 620453) PMID:33539324
- TUBB4A: green, (monoallelic; hereditary whispering dysphonia; Dystonia 4, torsion, autosomal dominant, 128101) PMID:23424103 PMID:23595291
- UBTF: green, (monoallelic; Neurodegeneration, childhood-onset, with brain atrophy, MIM# 617672; MONDO:0044701) PMID:28777933 PMID:29300972
- UNC80: red, (biallelic; Hypotonia, infantile, with psychomotor retardation and characteristic facies 2, MIM# 616801; MONDO:0014777) PMID:26545877
- VAC14: green, (biallelic; Striatonigral degeneration, childhood-onset 617054)
- VAMP1: amber, (monoallelic; Spastic ataxia 1, autosomal dominant, MIM#	108600) PMID:22958904
- VAMP2: green, (monoallelic; Neurodevelopmental disorder with hypotonia and autistic features with or without hyperkinetic movements 618760; Dystonia) PMID:30929742
- VPS11: red, (biallelic; Dystonia 32, MIM# 619637; Dystonia, adult-onset) PMID:33452836
- VPS13A: green, (biallelic; complex parkinsonism; Choreoacanthocytosis 200150)
- VPS13D (vacuolar protein sorting 13 homolog D): green, (biallelic; Spinocerebellar ataxia, autosomal recessive 4, MIM#	607317) PMID:29604224 PMID:29518281
- VPS16 (VPS16 core subunit of CORVET and HOPS complexes): green, (monoallelic; Dystonia 30, MIM#619291) PMID:32808683
- VPS37A: red, (biallelic; Spastic paraplegia 53, autosomal recessive MIM#614898) PMID:22717650
- VPS41: green, (biallelic; Spinocerebellar ataxia-29 (SCAR29), MIM#619389; Progressive neurodevelopmental disorder with ataxia, hypotonia, dystonia, intellectual disability and speech del) PMID:32808683 PMID:33764426
- VPS4A: green, (monoallelic; CIMDAG syndrome MIM# 619273) PMID:33186543 PMID:33186545
- WARS2: green, (biallelic; Parkinsonism-dystonia 3, childhood-onset, MIM# 619738; Neurodevelopmental disorder, mitochondrial, with abnormal movements and lactic acidosis, with or without ) PMID:29120065 PMID:31970218
- WDR45: green, (x-linked; Neurodegeneration with brain iron accumulation 5 300894; beta-propeller protein-associated neurodegeneration)
- WDR73: green, (biallelic; Galloway-Mowat syndrome 1, 251300)
- XK: green, (x-linked; McLeod syndrome with or without chronic granulomatous disease MIM#300842) PMID:11761473
- YIF1B: green, (biallelic; Kaya-Barakat-Masson syndrome, MIM# 619125; Central hypotonia) PMID:32006098 PMID:26077767
- YY1: green, (monoallelic; Gabriele-de Vries syndrome 617557)
- ZNF526: green, (biallelic; Dentici-Novelli neurodevelopmental syndrome, MIM# 619877) PMID:21937992 PMID:25558065
